Transcription factor: HES6 (hes family bHLH transcription factor 6)
Species: Homo sapiens
Database: ChEA3 tissue library, adipose
Content: genes co-expressed with the factor in samples of this tissue

Co-expressed genes (300):
ANKRD9, MTFP1, LETM1, TST, ACY1, DDX28, PCYT2, MVD, ISOC2, MVK, UFSP1, UQCRFS1P1, APOC1P1, SLC25A1, GLRX2, FRMD8, HACL2, FCRLB, NSDHL, ZBTB42, CHIAP2, AMBRA1, MKNK2, C1orf53, ALDOA,
TALDO1, ACAT2, MRPS16, EBP, SLC2A6, ESRRA, LGALS12, DOLPP1, SARS2, ABHD8, CDK5, SHBG, TLCD1, ALAS1, ECE2, ACSS2, ENDOG, RAC3, COX10, RP11-573D15.1, LPCAT3, ECSIT, DNAJA3, POMGNT1, LONP1,
TIMM13, SLC66A1, ARMC6, ITIH1, HACD1, MPC2, DDX49, ADGRB2, C8orf82, VPS37D, KCNK7, DHCR7, FANCE, AP3B2, POLD2, YARS2, MCRIP2, APOC1, STK32C, IGFBPL1, TPGS1, SCAMP5, MRM3, CITED1, MTRNR2L5,
TMEM53, IZUMO4, FNDC4, MRPL44, RPS2P32, SLC38A12, NR2F6, PARS2, EIPR1, MRPL37, COQ9, JMJD7, CKMT2, ZNF672, VPS25, IDI1, PDF, CCDC85B, RPP25, FOLR1, ZNF837, TMIGD2, INSIG1, NR1H3, MRPS12,
FAM171A2, KLHL10, AOC2, TMX2, FDPS, PYCR3, ACADS, MRPS18A, ADRM1, LSS, TSFM, GCAT, RIMS4, BSCL2, TIMM44, PRSS50, BORCS6, MSMO1, HOXB6, FAHD1, CYC1, NUDT16L1, ZNHIT2, BBOX1, SLC25A11,
COA3, PWWP2B, SLC25A22, NECAB3, RPP25L, ASS1, ACSF2, COA4, RBM24, RP11-234B24.6, MMAB, RRP9, VILL, PANK1, TMEM177, PSMD3, FASTKD5, APRT, MRPS11, B3GALT6, FASTKD4, CCDC167, C1QBP, MTRNR2L4, RP5-994D16.12,
DEAF1, ABCB8, CASTOR1, MPST, AC129492.1, PGP, THEM6, XPNPEP1, DOLK, PPIHP1, EXOSC4, NRL, TAS1R1, ZNF787, SLC61A1, MARS2, ATG4D, PCCB, B9D1, FCRLA, FPGS, ACOT2, PSMC4, SSTR3, LETM1P2,
RAB40C, JMJD4, COQ2, DPP3, TOMM5, MON1A, TIMM8B, TARBP2, NCLN, HYAL3, STARD7, UQCRFS1, DLAT, COMMD5, GAMT, ATP6V0B, TMED1, PIERCE1, RTL9, ZMAT5, FNDC11, ALDH1B1, SNRPN, TRAP1, UQCRC1,
MAPK8IP2, LSM4, SLC25A15, TAF6L, APEH, HMGCR, LARS2, SV2A, NFS1, PNPLA3, KLHL25, DDIT4L, SAC3D1, UBTD1, EPHB2, HPS6, TWF2, KLHDC8B, ANKRD24, MAIP1, C1orf50, TMEM223, HSD17B12, NDUFS2, DVL2,
RPUSD2, CCDC51, BCAT2, ACAD8, SPHK2, SIL1, AIMP2, PPP1R14B, SLC25A20, UQCC1, NOTO, FBXO10, RAB15, NEU1, PRADC1, UQCC4, PDK1, ADISSP, OXSM, EIF4A1P4, TIMM22, CHP1, ZNF771, POR, VAX2,
FADS1, GRPEL1, EI24, ALG12, CIAPIN1, SCO2, AC009133.22, GSTZ1, TTLL12, ANTKMT, ANKRD13B, CAV3, MRPL14, EARS2, SDHB, MOGAT1, PAOX, RPL26L1, MIEF1, ABHD14A, GPER1, LDHD, UROS, SCAND1, PTRHD1,
SNPH, SLC39A3, TSEN34, PDSS1, GYS1, RPP40, HOMEZ, ATP5MF-PTCD1, DGCR6L, MPDU1, PHB1, CHI3L2, ITPA, SLX9, HMGCL, PLA2G3, UQCRQ, TMPRSS5, ALKBH1, SMPD2, SLC25A52, IFI27L1, ACOT8, TMEM97, CXorf58
